Organism: Homo sapiens
Source: Enrichr library Cancer Cell Line Encyclopedia
Set type: genes highly expressed in a cancer cell line relative to other lines
Resource: https://portals.broadinstitute.org/ccle/home

Genes (47):
PAF1, CNNM1, MARCHF4, H2AX, GAS8-AS1, CHRNB1, LOC100506421, DAW1, CATSPERZ, GPR137, MRPS12, TMEM40, KISS1, MVK, SFTA1P, C8orf58, LOC151534, SAC3D1, PAK4, RBP7, ALOXE3, PRKCE, PSMD8, SCN5A, PI4K2A,
ZNF829, PKN3, PGBD3, UBQLN3, RBBP8, VN1R2, ADAMTSL4, MVD, LAMTOR1, VEGFB, PPME1, RMC1, SH2D5, VSTM1, DYSF, FBXO27, LOC100130938, ZNF568, PFDN4, DXO, SAMD4B, TXNRD2

Set: PATU8988T PANCREAS
